Organism: Homo sapiens
Source: Comparative Toxicogenomics Database

Marker or mechanism genes (13):
- LTC4S (leukotriene C4 synthase): PMID 10970818, 20485159, 9393345, 9466979
- PTGDR2 (prostaglandin D2 receptor 2): PMID 20485159
- PTGIR (prostaglandin I2 receptor): PMID 20485159
- CYSLTR2 (cysteinyl leukotriene receptor 2): PMID 16502481, 20485159
- PTGER2 (prostaglandin E receptor 2): PMID 16502481
- HLA-DPB1 (major histocompatibility complex, class II, DP beta 1): PMID 16502481
- CYSLTR1 (cysteinyl leukotriene receptor 1): PMID 16502481, 17641958, 20485159
- POSTN (periostin): PMID 18391768
- TBXA2R (thromboxane A2 receptor): PMID 16502481, 20485159
- PTGS2 (prostaglandin-endoperoxide synthase 2): PMID 16502481, 20485159
- MS4A2 (membrane spanning 4-domains A2): PMID 16502481
- TBX21 (T-box transcription factor 21): PMID 16502481
- CCR3 (C-C motif chemokine receptor 3): PMID 20485159

Disease: Asthma, Aspirin-Induced
Identifier: MESH:D055963
